CORUM Protein Complexes
Organism: Homo sapiens
Source: Harmonizome
Proteins participating in complexes by manual literature curation

## DJ-1-SNCA complex, high molecular weight complex
Genes: PARK7, SNCA

## Respiratory chain complex I (intermediate I/200kD and III/250kD), mitochondrial
Genes: NDUFA9, NDUFS2, NDUFS3

## Cell cycle kinase complex CDK4
Genes: CCND1, CDK4, CDKN1A, PCNA

## Ku antigen complex
Genes: XRCC5, XRCC6

## TRF1 telomere length regulation complex
Genes: TERF1, TINF2, TNKS

## Smooth muscle sarcoglycan complex SGC, beta-delta-zeta
Genes: SGCB, SGCD, SGCZ

## Ubiquitin E3 ligase (DET1, DDB1, CUL4A, RBX1, COP1)
Genes: CUL4A, DDB1, DET1, RBX1, COP1

## ERG-JUN-FOS DNA-protein complex
Genes: ERG, FOS, JUN

## Sarcoglycan-sarcospan-complex SG-SPN
Genes: SGCA, SGCB, SGCD, SGCG, SSPN

## BCR-ABL (p210 fusion protein)-GRB2-SOS1 complex
Genes: GRB2, SOS1

## Casein kinase II (beta-dimer, alpha, alpha')
Genes: CSNK2A1, CSNK2A2, CSNK2B

## DNA ligase IV-XRCC4 complex (LX complex)
Genes: LIG4, XRCC4

## Gamma-secretase complex (Aph1a, Ncstn, Psen1, Psenen, Tmp21)
Genes: APH1A, NCSTN, PSEN1, PSENEN, TMED10

## Respiratory chain complex I (incomplete intermediate ND1, ND2, ND3, CIA30 assembly), mitochondrial
Genes: MT-ND2, MT-ND3, MT-ND1, NDUFAF1

## GABP(gamma)1-E2F1-DP1 complex
Genes: E2F1, GABPB2, TFDP1

## Trpc1-dystrophin-alpha1-syntrophin complex
Genes: DMD, SNTA1, TRPC1

## SLP-76-PLC-gamma-1-ITK complex, alpha-TCR stimulated
Genes: ITK, LCP2, PLCG1

## Rag1-Rag2 protein-DNA complex
Genes: RAG1, RAG2

## PHAX-CBC complex (cap binding complex)
Genes: NCBP1, NCBP2, PHAX

## beta(1)-AR receptosome (ADRB1-SAP97-AKAP79-PRKAR2A)
Genes: ADRB1, AKAP5, DLG1, PRKAR2A

## Bax homooligomeric complex, after apoptotic stimulation
Genes: BAX

## NCOA6-DNA-PK-Ku-PARP1 complex
Genes: NCOA6, PARP1, PRKDC, XRCC5, XRCC6

## Mitotic checkpoint complex (MCC)
Genes: BUB1B, BUB3, CDC20, MAD2L1

## RUNX1-CBF-beta-DNA complex
Genes: CBFB, RUNX1

## AMY-1-S-AKAP84-RII-beta complex
Genes: AKAP1, MYCBP, PRKAR2B

## Ubiquitin E3 ligase (ASB6, TCEB1, TCEB2, CUL5, RNF7)
Genes: ASB6, CUL5, RNF7, ELOC, ELOB

## SMAD3-SMAD4-cSKI, TGF(beta)-dependent
Genes: SKI, SMAD3, SMAD4

## HDAC1-associated core complex cI
Genes: HDAC1, KDM1A, RCOR1

## Rag1-Rag2-Ku70-Ku80 protein-DNA complex
Genes: RAG1, RAG2, XRCC5, XRCC6

## Molybdopterin synthase
Genes: MOCS2

